circulating
Homo sapiens, Harmonizome dataset GeneRIF Biological Term Annotations

Set type: biological term
Association: gene-biological term associations from literature-supported statements describing functions of genes
Measurement: association by literature curation

Genes (748):
IZUMO1, IL22, C1QTNF3, TLR4, ARL15, FGF19, IL5RA, AVP, FCN1, ERG, NCOA3, TEK, FOLR1, GHRL, PDP1, TNFRSF11B, FAS, CST6, SLIT2, MIR195, REN, FLT3, IDH1, IL2RA, SFTPB,
COL18A1, MET, MIR16-1, IL1RN, IDO1, HMGB1, IRS2, AHSG, CCL2, ATP6AP2, ABCC6, MIR122, AKT1, SSTR5, NPY, M6PR, ADORA2B, TNF, SLPI, SERPINA1, HMOX1, OSM, MIR199A1, CYP27B1, FNDC5,
PROCR, FTMT, OGN, IL2, ABCA1, VWF, RXFP1, ELN, PARP1, ANGPT2, IL18BP, HMGA2, MED1, CD163, OLR1, LAMC2, CXCL10, CD36, SORT1, UCN3, SOD1, SPP1, ADAM9, TNFRSF8, FGF21,
APOC3, GSTP1, GPR50, CD44, IL6, ITGAM, F8, RAG1, HSPA5, S100A9, MAPK14, SIRT6, HIF1A, DRD2, MIR155, FGB, HSD3B1, RARB, MIR20A, GDF2, MICB, CD274, IGFALS, MIR92A1, AMACR,
MIR145, DAO, SHC1, ESM1, MMP7, HGF, FCAR, ADIPOR1, SIRT7, IL7R, FASN, CFH, CXCL5, TNNT2, CRTAM, PDCD1, QSOX1, IL6R, SORL1, CFB, NOS1, INHBA, PF4, CCR2, CXCL9,
CYP2B6, TAC1, CALCA, MMP8, NPPB, CR2, SERPINC1, AGO2, TFF2, SOST, APOC1, HOXA9, CASP3, AK1, KLRK1, CD28, RASSF1, NOD2, STXBP5, F13A1, CCL11, ADM, TMPRSS2, MIR497, NOX5,
CRTC2, PRTN3, HAMP, CA9, TP73, PECAM1, TGFB2, PLA2G2A, EZH2, FST, SPHK1, MIR1-1, EDNRB, ICOS, PTH, APOBR, ALB, PNOC, CXCR4, CXCR5, ERBB2, FAP, PTGDR, FAAH, FADS1,
ACP1, NOX1, VIP, CXCL1, IGFBP1, MLANA, HABP2, NR3C1, IGF1R, SERPINE1, CCR5, GCG, SCG2, COL4A3, GPC4, TNFSF13, WIF1, PLA2G5, CXCL11, SERPINA6, MIR1233-1, IL16, PLA2R1, ANXA5, EPCAM,
HNF1A, MIR423, GAST, PTGER2, ITGAV, IFNA1, LY96, STX2, CCL27, TGFBI, ACE, ABO, TLR8, CCK, CCL4, ANGPT1, IL38, PRL, ARG1, SAA1, SFRP5, PRKCD, GIP, PLAT, MIR125B1,
VEGFC, POMC, CD86, PIN1, C3, CCNB2, CEACAM5, CYP17A1, BRCA1, FCGR2B, SSX4, CYP2R1, PPIA, ACTA1, OXT, GAS6, KL, NOS3, EGFR, IGFBP4, ARHGAP45, CPB2, MIR127, TLR3, CD8A,
IL34, MGP, MIR625, IDH2, AGTR1, AXL, ERCC1, CD38, FOXP3, IL17A, AGER, FCGRT, CXCL8, MIF, SIRT4, APOE, FGF2, MTHFD1, CMKLR1, CD160, PIGF, MMP1, IL12B, MIR194-1, AGT,
BMAL1, BST2, SLC23A1, SIRPA, PTPRC, KISS1, LGALS3, KLF2, FOXO3, DPP4, BAX, BMP2, ITGB2, HSPA1A, F5, ATRN, VEGFA, SERPINA12, HSD17B3, IL21, TPT1, PON3, RAG2, CHIT1, THPO,
TNFRSF1A, MIR125A, SHBG, C5AR1, COL1A1, MYLIP, RETN, IGF2, SELP, TYR, PUF60, GNLY, NPPA, TPBG, IL18, LGALS1, CCL22, MSTN, MTR, ADIPOR2, GAD2, BCL2, PGR, LPA, ERO1B,
CD226, MIR126, MUC1, PLAU, KDM5B, MBL2, APCS, MIR142, LCN2, TNFRSF21, CD40LG, FCER2, MIR17, IL27, TAPBP, RUNX3, CSF1, IGF1, LBP, SEPTIN9, MIR133B, TRPC5, ACKR3, IGFBP7, IGK,
MIR34A, CX3CR1, GHR, BDKRB1, BCL2L11, LPL, FGG, TIMP2, MIR27B, MIR214, CHGB, TSLP, CXCR3, CD34, CLOCK, PLAUR, SCGB2A2, MTNR1B, ITGB4, RARRES2, CD69, CAMP, TIMP1, MPO, CHGA,
MIRLET7B, CYP21A2, KRT18, KRT20, FCGR3A, BDNF, EPO, CCL17, MIR208B, TSHR, THBS1, TLR2, ESR1, DUSP2, CX3CL1, SELL, HCAR1, QRFP, CXCL12, HCAR2, SOX2, TERT, THBD, ANGPTL8, B2M,
ENG, KITLG, FGL2, BIRC5, BCO1, FZD6, IL15, CTLA4, BGLAP, ELANE, CDH13, MIR373, VHL, SERPINF1, IL1B, CEACAM1, MME, ADAMTS13, CYP19A1, APOB, LRP5, F9, CD276, TNFSF10, KIT,
MDK, CASR, CXCL16, IL1RAPL2, ANGPTL2, TOR2A, CTTN, ITLN1, MIR148A, ITGB5, APLN, TPSAB1, ENPP2, NGF, CCL18, CCR9, LEPR, MIR222, AZGP1, HJV, TPO, NSA2, HSPA4, TGFBR1, MIR26A1,
KRT19, APOM, TF, NEWENTRY, MIR376A1, ALCAM, SYCP1, CYP24A1, EDN1, ALK, JAK2, F2, PGF, PCSK9, GSN, MMP10, CCN1, KIR3DL2, HSD11B1, ROR1, CCL5, GPM6B, MIR192, NTF3, PTGS2,
CD177, NOS2, F3, INSL3, ITGB1, F11, MSR1, CD4, IL12A, TGFB1, ERMAP, MIR21, F7, IAPP, PI3, PYY, KLKB1, FCN3, DDAH1, SRD5A2, FTO, CD80, MIR181B1, BDKRB2, RXRA,
LTF, FCGR1A, JMJD7-PLA2G4B, TAC3, AR, S100A12, KLK1, PTX3, ACKR1, CHI3L1, MACC1, RBP4, TIMP3, CCR7, SIRT1, SELPLG, MIR652, CTSK, IL10, APOH, THSD7A, TFPI, FASLG, CXCR2, PLA2G7,
NAMPT, CCL28, LIF, FURIN, VDR, APOL1, PROC, GALT, CDX2, CETP, SERPINB3, CDH2, MIR499A, APC, NRG1, TFF3, PKP3, IL7, ICAM1, LDLR, MIR1290, SYK, MIR663B, AMPD3, IBSP,
ACKR2, NDST4, PRDX4, ITGB3, TNFSF15, CD40, TARDBP, ESR2, FGF23, MIR223, MTHFR, MIR375, S100B, EGF, CCR6, ANGPTL4, GPLD1, GC, FABP4, STAT5B, GDF15, ADIPOQ, BRCA2, IL1R2, FLT1,
TGFBR2, TFF1, CRYZ, KDR, SOD2, GLA, MAML1, HP, GCNT3, MERTK, S100A1, MAP4K3, F10, GH1, ITGB7, FLT3LG, MAPK1, IL15RA, PAPPA2, FCN2, SACK1A, MIR146A, CTNNB1, PRLR, MIR206,
FOXM1, GGT1, MMP9, CRH, MIR210, HCAR3, MIR106A, TRPV4, NLRP3, STAB2, IL4, BRMS1, CCR10, FGA, MIR30A, NPR3, CRP, PON1, PROM1, VEGFD, UGT2B17, PLA2G10, CLU, MCAM, SIGLEC1,
EPOR, APOA1, BMP1, CYP3A7, TP53, INS, CNDP1, RNLS, NUCB2, MYH9, AMH, SELE, C4B, B3GAT1, LRRK2, SFN, EBI3, CCL3, TFRC, TNFSF12, NOX4, PTGDR2, FLT4, TNFRSF1B, TPM1,
CYP11A1, SCGB1A1, MIR328, ENTPD1, CEBPA, AKT2, CYP11B2, PPARA, TTR, MAGEA3, EDNRA, GOLM1, LRP1, CST3, IGFBP3, DAB2, ANGPTL3, ENO1, LILRA4, MICA, CCR3, PPARG, APOA2, ZAP70, NOVA1,
FCMR, STAT3, RTN3, HSPD1, TLR9, CTAG1B, CTF1, MIR10B, DIO1, KRAS, CD14, SNAI1, TLR5, DIO2, SFTPD, SDC1, MUC3A, MIR133A1, CORO1A, GRN, GAL, CTSL, PSG5, CNR1, MIR150,
BMP3, IFNG, STC1, IGFBP2, MIR542, NPPC, HLA-A, EREG, UCP2, FTH1, SCN5A, JCHAIN, TNFSF13B, LIN28B, SLC16A2, MIR1291, CCL20, HSPB1, LEP, CEBPB, TNFSF11, BIRC7, PRKAA1, AGR2, HLA-G,
STAT1, PTK2, GZMB, IFI16, ITGA2B, GP1BA, BPI, VCAM1, CYBA, UTS2, MMP3, CD47, NFKB1, DKK1, NPSA, SELENOP, LEPQTL1, CDH5, INSR, APP, CPN1, SLC40A1, MMP2
